Organism: Homo sapiens
Source: Harmonizome dataset GO Biological Process Annotations 2025
Set type: biological process
Association: gene-biological process associations from curated gene annotations
Measurement: association by literature curation

Genes (112):
ABI3BP, ADAMTS1, ADAMTS10, ADAMTS12, ADAMTS13, ADAMTS14, ADAMTS15, ADAMTS16, ADAMTS17, ADAMTS18, ADAMTS19, ADAMTS2, ADAMTS20, ADAMTS3, ADAMTS4, ADAMTS5, ADAMTS6, ADAMTS7, ADAMTS8, ADAMTS9, APLP1, APP, ATP7A, C6orf15, CCDC80,
COL10A1, COL11A1, COL13A1, COL14A1, COL15A1, COL16A1, COL17A1, COL18A1, COL19A1, COL1A2, COL22A1, COL23A1, COL24A1, COL27A1, COL28A1, COL2A1, COL3A1, COL4A1, COL4A2, COL4A3, COL4A5, COL4A6, COL5A2, COL5A3, COL6A5,
COL6A6, COL7A1, COL8A1, COL8A2, COL9A1, COL9A2, COL9A3, COLQ, DMTF1, ECM2, FURIN, GFOD2, HPSE2, HRNR, IBSP, ITGA2, ITGB1, LRP12, MANSC4, MATN1, MATN2, MATN3, MATN4, MIA, MMP1,
MMP10, MMP11, MMP12, MMP13, MMP14, MMP15, MMP16, MMP17, MMP19, MMP2, MMP21, MMP23B, MMP24, MMP25, MMP26, MMP27, MMP28, MMP3, MMP7, MMP8, MMP9, NDNF, NF1, NPNT, OTOL1,
POSTN, PXDN, RECK, SLC39A8, SMOC1, SMOC2, SPINK5, SPINT1, SPOCK2, TGFBI, TGM1, VIT

Set: external encapsulating structure organization
A process that is carried out at the cellular level which results in the assembly, arrangement of constituent parts, or disassembly of external structures that lie outside the plasma membrane and surround the entire cell. (Gene Ontology, GO_0045229)
Link: http://amigo.geneontology.org/amigo/term/GO:0045229
